peptide-N4-(N-acetyl-beta-glucosaminyl)asparagine amidase activity
Rattus norvegicus, Gene Ontology annotations

Catalysis of the reaction: 4-N-(N-acetyl-D-glucosaminyl)-protein + H2O = N-acetyl-beta-D-glucosaminylamine + peptide L-aspartate. This reaction is the hydrolysis of an N4-(acetyl-beta-D-glucosaminyl)asparagine residue in which the N-acetyl-D-glucosamine residue may be further glycosylated, to yield a (substituted) N-acetyl-beta-D-glucosaminylamine and the peptide containing an aspartic residue.

Identifier: GO:0000224
Synonyms: PNGase
Parent terms: is a hydrolase activity, acting on carbon-nitrogen (but not peptide) bonds, in linear amides
Aspect: molecular function
Evidence codes: IBA biological aspect of ancestor; IEA electronic annotation; ISO sequence orthology

Genes annotated directly (1):
- Ngly1 (N-glycanase 1): enables, IEA; IBA; ISO
